Polyphagia MP:0001433
Mus musculus, Enrichr library MGI Mammalian Phenotype Level 4 2024

Set type: genes associated with a phenotype
Resource: http://www.informatics.jax.org/

Genes (56):
Bbs10, Pcsk1, Bbs4, Lclat1, Cbl, Brs3, Acacb, Pank1, Bscl2, Gucy2c, Crtc1, Irs2, Tcf7l2, Rai1, Nmu, Scg5, Hnf1a, Lepr, C3, Npy5r, Epm2a, Clps, Npy2r, Sirt1, Gpr61,
Cpe, Ankrd26, Nhlh2, Arnt2, Sdc3, Htr2c, Cep19, Pyy, Mc4r, Tardbp, Bdnf, Clic5, Mchr1, Prkar2b, Adrb3, Hrh3, INS, Sim1, Lep, Pik3ca, Tlr5, Fto, Ceacam1, Scd1, Ntsr1,
Pomc, Il18, Cltrn, Adcy3, Prkag2, Bbs2
